telencephalic
Homo sapiens, Harmonizome dataset GeneRIF Biological Term Annotations

Set type: biological term
Association: gene-biological term associations from literature-supported statements describing functions of genes
Measurement: association by literature curation

Genes (12):
- SCNN1D (sodium channel epithelial 1 subunit delta)
- MIR9-3 (microRNA 9-3)
- DNMT1 (DNA methyltransferase 1)
- SHH (sonic hedgehog signaling molecule)
- MEIS2 (Meis homeobox 2)
- GJB2 (gap junction protein beta 2)
- NR2E1 (nuclear receptor subfamily 2 group E member 1)
- APP (amyloid beta precursor protein)
- FOXG1 (forkhead box G1)
- MIR9-2 (microRNA 9-2)
- GSX2 (GS homeobox 2)
- ALDH1A2 (aldehyde dehydrogenase 1 family member A2)
